Phenotype: abnormal eisosome morphology
Species: Schizosaccharomyces pombe
Database: PomBase single-locus phenotype annotations
Description: A physical cellular phenotype observed in the vegetative growth phase of the life cycle in which the size, shape, or structure of eisosome is abnormal. For example, an eisosome may protrude into the cell interior. The eisosome consists of a furrow-like plasma membrane sub-domain and associated integral transmembrane proteins, and the proteins (eisosome filaments) that form a scaffolding lattice on the cytoplasmic face.
Identifier: FYPO:0007439
Synonyms: abnormal eisosome morphology during vegetative growth
Parent terms: is a abnormal eisosome
Child terms with annotated genes: short eisosome filament (1); long eisosome filament (1)

Genes whose perturbation gives this phenotype (1):
- ltc1 (sterol transfer protein Ltc1): ltc1delta (deletion, microscopy) PMID:32320462

Further genes annotated to more specific terms (2):
pdk1, sle1
